Organism: Homo sapiens
Source: Gene Ontology annotations
Aspect: molecular function
Evidence codes: IDA direct assay

Genes annotated directly (3):
- SULT1A2 (sulfotransferase family 1A member 2): enables, IDA (part of xenobiotic metabolic process) PMID:20056724
- SULT1A1 (sulfotransferase family 1A member 1): enables, IDA (part of xenobiotic metabolic process) PMID:20056724
- SULT1E1 (sulfotransferase family 1E member 1): enables, IDA PMID:20056724

GO term: flavonol 3-sulfotransferase activity
Catalysis of the reaction: 3'-phospho-5'-adenylyl sulfate + quercetin = adenosine 3',5'-diphosphate + H+ + quercetin 3-sulfate.
Identifier: GO:0047894
Synonyms: 3'-phosphoadenylyl-sulfate:quercetin 3-sulfotransferase activity; flavonol 3-sulphotransferase activity
Parent terms: is a sulfotransferase activity
